Organism: Homo sapiens
Source: miEAA, miRPathDB GO Biological process mature

microRNAs (3):
- hsa-miR-143-3p
- hsa-miR-29b-3p
- hsa-miR-204-5p

microRNA set: negative regulation of coagulation
